# cortical plate (part 3 of 5)

Organism: Mus musculus
Source: Alliance of Genome Resources curated wild-type expression
Aspect: anatomical structure

Genes expressed here, continued:
- Itga9: (TS22, RNA in situ) PMID:34321999
- Itm2b: (TS22, RNA in situ) PMID:34321999
- Itpk1: (TS22, RNA in situ) PMID:34321999
- Itpr1: (TS26, RNA in situ) PMID:18055048; (TS22, RNA in situ) PMID:34321999; 1 more
- Itsn1: (TS23, RNA in situ) PMID:23447614; (TS22, RNA in situ) PMID:34321999
- Itsn2: (TS22, RNA in situ) PMID:34321999
- Jag2: (TS22, RNA in situ) PMID:34321999
- Jakmip1: (TS22, RNA in situ) PMID:34321999
- Jarid2: (TS22, RNA in situ) PMID:34321999; (TS22, RNA in situ) PMID:19521500
- Jazf1: (TS22, RNA in situ) PMID:34321999
- Jph3: (TS22, RNA in situ) PMID:34321999
- Jph4: (TS22, RNA in situ) PMID:34321999
- Jun (Jun proto-oncogene, AP-1 transcription factor subunit): (TS22, RNA in situ) PMID:34321999
- Jup (junction plakoglobin): (TS22, RNA in situ) PMID:34321999
- Kalrn: (TS22, RNA in situ) PMID:34321999
- Kank2: (TS22, RNA in situ) PMID:34321999
- Kat5: (TS23, RNA in situ) PMID:17517537
- Kat6b: (TS27, RNA in situ) PMID:14766340; (TS23, RNA in situ) PMID:10821753
- Kat8 (K(lysine) acetyltransferase 8): (TS23, RNA in situ) PMID:17517537
- Katnal2: (TS24, RNA in situ) PMID:38916997
- Kbtbd11: (TS22, RNA in situ) PMID:34321999
- Kbtbd4: (TS22, RNA in situ) PMID:19521500
- Kcna1: (TS22, RNA in situ) PMID:34321999
- Kcna2: (TS22, RNA in situ) PMID:20436479; (TS24, RNA in situ) PMID:20436479; 1 more
- Kcna4: (TS20, immunohistochemistry) PMID:9169836
- Kcna6: (TS22, RNA in situ) PMID:34321999
- Kcnc4: (TS22, RNA in situ) PMID:34321999
- Kcnd2: (TS22, RNA in situ) PMID:34321999
- Kcnip3 (Kv channel interacting protein 3, calsenilin): (TS22, RNA in situ) PMID:34321999
- Kcnj16: (TS22, RNA in situ) PMID:34321999
- Kcnj3: (TS22, RNA in situ) PMID:34321999
- Kcnk1: (TS22, RNA in situ) PMID:34321999
- Kcnk10: (TS23, RNA in situ) PMID:23236211; (TS27, RNA in situ) PMID:23236211; 1 more
- Kcnk2: (TS23, RNA in situ) PMID:23236211; (TS25, RNA in situ) PMID:23236211; 1 more
- Kcnk9 (potassium channel, subfamily K, member 9): (TS27, RNA in situ) PMID:23236211; (TS23, RNA in situ) PMID:23236211; 1 more
- Kcnn3: (TS22, RNA in situ) PMID:34321999
- Kcnq3: (TS22, RNA in situ) PMID:34321999
- Kcnt2: (TS23, immunohistochemistry) PMID:21862448
- Kctd11: (TS24, RNA in situ) PMID:12186855
- Kctd12: (TS22, RNA in situ) PMID:34321999
- Kctd4: (TS22, RNA in situ) PMID:34321999
- Kctd6 (potassium channel tetramerisation domain containing 6): (TS22, RNA in situ) PMID:19521500
- Kdm1b: (TS22, RNA in situ) PMID:34321999
- Kdm2b: (TS22, RNA in situ) PMID:30186101; (TS22, RNA in situ) PMID:34321999
- Kdm3a: (TS22, RNA in situ) PMID:30186101; (TS22, RNA in situ) PMID:34321999
- Kdm3b: (TS22, RNA in situ) PMID:30186101; (TS22, RNA in situ) PMID:34321999
- Kdm4a: (TS22, RNA in situ) PMID:30186101; (TS22, RNA in situ) PMID:34321999
- Kdm4b: (TS22, RNA in situ) PMID:30186101; (TS22, RNA in situ) PMID:34321999
- Kdm4c (lysine (K)-specific demethylase 4C): (TS22, RNA in situ) PMID:34321999
- Kdm5b: (TS22, RNA in situ) PMID:30186101; (TS22, RNA in situ) PMID:34321999
- Kdm5c: (TS22, RNA in situ) PMID:30186101; (TS22, RNA in situ) PMID:34321999
- Kdm5d: (TS22, RNA in situ) PMID:30186101; (TS22, RNA in situ) PMID:34321999
- Kdm6b: (TS22, RNA in situ) PMID:30186101; (TS22, RNA in situ) PMID:34321999
- Kidins220: (TS22, RNA in situ) PMID:34321999
- Kif13b: (TS22, RNA in situ) PMID:34321999
- Kif1a: (TS22, RNA in situ) PMID:34321999
- Kif1c: (TS22, RNA in situ) PMID:34321999
- Kif20b: (TS22, immunohistochemistry) PMID:23864681
- Kif21b: (TS24, RNA in situ) PMID:32415109; (TS20, RNA in situ) PMID:32415109; 3 more
- Kif22: (TS22, RNA in situ) PMID:29229923; (TS22, RNA in situ) PMID:34321999
- Kif2a: (TS23, immunohistochemistry) PMID:28591194; (TS25, immunohistochemistry) PMID:28591194; 4 more
- Kif3a: (TS22, RNA in situ) PMID:34321999
- Kif3c: (TS22, RNA in situ) PMID:34321999
- Kif5a: (TS22, RNA in situ) PMID:34321999
- Kif5b: (TS22, RNA in situ) PMID:34321999
- Kif5c: (TS22, RNA in situ) PMID:34321999
- Kifap3: (TS22, RNA in situ) PMID:34321999
- Kifbp: (TS22, RNA in situ) PMID:34321999
- Kifc1: (TS22, RNA in situ) PMID:29229923
- Kin: (TS22, RNA in situ) PMID:34321999
- Kirrel3: (TS23, RNA in situ) PMID:15908127; (TS22, RNA in situ) PMID:34321999; 2 more
- Kit: (TS22, RNA in situ) PMID:21862448; (TS22, RNA in situ) PMID:34321999; 2 more
- Kitl: (TS22, RNA in situ) PMID:34321999; (TS25, RNA in situ) PMID:1811937
- Klf4: (TS22, RNA in situ) PMID:34321999
- Klf6: (TS24, RNA in situ) PMID:11472850; (TS22, RNA in situ) PMID:34321999
- Klf7: (TS22, RNA in situ) PMID:34321999
- Klf9: (TS26, RNA in situ) PMID:34248495
- Klhl29: (TS22, RNA in situ) PMID:34321999
- Klhl8: (TS22, RNA in situ) PMID:34321999
- Kmt2b: (TS22, RNA in situ) PMID:30186101; (TS22, RNA in situ) PMID:34321999
- Kmt2d: (TS22, RNA in situ) PMID:34321999; (TS22, RNA in situ) PMID:30186101
- Kpnb1 (karyopherin subunit beta 1): (TS22, RNA in situ) PMID:34321999
- Krit1: (TS22, RNA in situ) PMID:16455310
- Kyat1: (TS22, RNA in situ) PMID:34321999
- L1cam: (TS22, RNA in situ) PMID:34321999; (TS22, immunohistochemistry) PMID:36963389; 5 more
- Lamb1: (TS26, RNA in situ) PMID:18055048; (TS24, RNA in situ) PMID:18055048
- Lamc3: (TS22, RNA in situ) PMID:34321999
- Lamp5: (TS22, RNA in situ) PMID:34321999
- Large1: (TS22, RNA in situ) PMID:34321999
- Lars1: (TS22, RNA in situ) PMID:34321999
- Lats1: (TS22, RNA in situ) PMID:34321999
- Lbhd2: (TS20, RNA in situ) PMID:20436479; (TS22, RNA in situ) PMID:20436479; 1 more
- Lcor: (TS20, RNA in situ) PMID:20436479; (TS24, RNA in situ) PMID:20436479; 2 more
- Ldb2 (LIM domain binding 2): (TS22, RNA in situ) PMID:34321999; (TS23, RNA in situ) PMID:11165475
- Ldha: (TS22, RNA in situ) PMID:34321999
- Ldhb: (TS22, RNA in situ) PMID:34321999
- Ldlr: (TS22, RNA in situ) PMID:34321999
- Lef1: (TS20, RNA in situ) PMID:20436479; (TS22, RNA in situ) PMID:34321999; 2 more
- Lepr: (TS27, RNA in situ) PMID:10854577; (TS26, RNA in situ) PMID:10854577; 2 more
- Lfng (LFNG O-fucosylpeptide 3-beta-N-acetylglucosaminyltransferase): (TS24, RNA in situ) PMID:10675782
- Lgalsl: (TS22, RNA in situ) PMID:19521500; (TS22, RNA in situ) PMID:34321999
- Lhx1: (TS24, RNA in situ) PMID:20436479; (TS22, RNA in situ) PMID:20436479; 1 more
- Lhx1os: (TS22, RNA in situ) PMID:20436479; (TS24, RNA in situ) PMID:20436479; 1 more
- Lhx2 (LIM homeobox protein 2): (TS20, RNA in situ) PMID:20436479; (TS23, RNA in situ) PMID:19923199; 4 more
- Lhx5: (TS22, RNA in situ) PMID:20436479; (TS24, RNA in situ) PMID:20436479; 1 more
- Lhx6: (TS23, RNA in situ) PMID:21220100; (TS22, RNA in situ) PMID:21220100; 10 more
- Lhx8: (TS22, RNA in situ) PMID:20436479; (TS20, RNA in situ) PMID:20436479; 1 more
- Lhx9: (TS24, RNA in situ) PMID:20436479; (TS22, RNA in situ) PMID:20436479; 4 more
- Lifr: (TS22, immunohistochemistry) PMID:17179859
- Lime1 (Lck interacting transmembrane adaptor 1): (TS22, RNA in situ) PMID:34321999
- Lingo1: (TS27, immunohistochemistry) PMID:18186492; (TS24, immunohistochemistry) PMID:18186492
- Lix1: (TS22, RNA in situ) PMID:34321999; (TS22, RNA in situ) PMID:19521500; 2 more
- Llgl1: (TS22, RNA in situ) PMID:34321999
- Lmbr1l: (TS22, RNA in situ) PMID:34321999
- Lmbrd1: (TS22, RNA in situ) PMID:34321999
- Lmnb2: (TS26, immunohistochemistry) PMID:31796586
- Lmo1: (TS22, RNA in situ) PMID:34321999
- Lmo3 (LIM domain only 3): (TS24, RNA in situ) PMID:20436479; (TS23, RNA in situ) PMID:11165475; 2 more
- Lmo4: (TS26, RNA in situ) PMID:18055048; (TS24, RNA in situ) PMID:21862448; 2 more
- Lncenc1: (TS22, knock-in reporter) PMID:26034286
- Lnx2 (ligand of numb-protein X 2): (TS23, RNA in situ) PMID:11922143; (TS22, RNA in situ) PMID:34321999
- Lonrf2: (TS22, RNA in situ) PMID:34321999
- Lpar2: (TS21, RNA in situ) PMID:33317583; (TS24, immunohistochemistry) PMID:35151977
- Lpar4: (TS23, immunohistochemistry) PMID:41411209; (TS21, RNA in situ) PMID:33317583
- Lpar6: (TS21, RNA in situ) PMID:33317583
- Lpgat1: (TS22, RNA in situ) PMID:34321999
- Lpl: (TS22, RNA in situ) PMID:34321999
- Lratd1: (TS22, RNA in situ) PMID:19521500; (TS22, RNA in situ) PMID:34321999
- Lratd2: (TS22, RNA in situ) PMID:34321999
- Lrch2: (TS22, RNA in situ) PMID:34321999
- Lrfn2 (leucine rich repeat and fibronectin type III domain containing 2): (TS25, RNA in situ) PMID:16828986
- Lrfn4: (TS22, RNA in situ) PMID:34321999
- Lrfn5: (TS25, RNA in situ) PMID:16828986; (TS22, RNA in situ) PMID:34321999
- Lrig2: (TS24, immunohistochemistry) PMID:26651291
- Lrp1: (TS22, immunohistochemistry) PMID:23615909; (TS22, RNA in situ) PMID:34321999
- Lrp11: (TS22, RNA in situ) PMID:34321999; (TS22, RNA in situ) PMID:20798045
- Lrp6: (TS22, RNA in situ) PMID:34321999
- Lrp8: (TS24, immunohistochemistry) PMID:12586425
- Lrrc14: (TS22, RNA in situ) PMID:19720120; (TS26, RNA in situ) PMID:19720120
- Lrrc4: (TS22, RNA in situ) PMID:34321999
- Lrrc45: (TS22, RNA in situ) PMID:34321999
- Lrrc4c: (TS22, RNA in situ) PMID:34321999
- Lrrc7: (TS22, RNA in situ) PMID:34321999
- Lrrc75b: (TS22, RNA in situ) PMID:34321999
- Lrrfip1 (leucine rich repeat (in FLII) interacting protein 1): (TS22, RNA in situ) PMID:34321999
- Lrrk2: (TS26, RNA in situ) PMID:20403420; (TS24, RNA in situ) PMID:20403420; 1 more
- Lrrn3: (TS22, RNA in situ) PMID:34321999
- Lrrtm1: (TS23, RNA in situ) PMID:21267068; (TS22, RNA in situ) PMID:34321999
- Lrrtm3: (TS22, RNA in situ) PMID:34321999; (TS22, RNA in situ) PMID:21862448; 1 more
- Lrrtm4: (TS22, RNA in situ) PMID:34321999
- Lsamp: (TS24, RNA in situ) PMID:20436479; (TS24, RNA in situ) PMID:34599206; 3 more
- Lsm12: (TS22, RNA in situ) PMID:34321999
- Lsm3 (LSM3 homolog, U6 small nuclear RNA and mRNA degradation associated): (TS22, RNA in situ) PMID:34321999
- Ltbp1: (TS20, RNA in situ) PMID:20436479; (TS22, RNA in situ) PMID:20436479; 1 more
- Ltbp3: (TS24, RNA in situ) PMID:20436479; (TS22, RNA in situ) PMID:20436479; 1 more
- Ltk: (TS23, RNA in situ) PMID:37291945
- Ltv1: (TS22, RNA in situ) PMID:34321999
- Ly6e: (TS22, RNA in situ) PMID:34321999
- Ly6h: (TS22, RNA in situ) PMID:34321999
- Lyn: (TS20, immunohistochemistry)
- Lzts1: (TS22, RNA in situ) PMID:34321999
- Mab21l1: (TS22, RNA in situ) PMID:34321999
- Macf1: (TS23, immunohistochemistry) PMID:25224226
- Maco1: (TS25, RNA in situ) PMID:15255972; (TS22, RNA in situ) PMID:15255972; 1 more
- Macrod2: (TS26, RNA in situ) PMID:17586838; (TS22, RNA in situ) PMID:34321999
- Macroh2a1: (TS21, immunohistochemistry) PMID:34046991; (TS23, immunohistochemistry) PMID:34046991; 1 more
- Madd: (TS22, RNA in situ) PMID:34321999
- Mafb: (TS22, RNA in situ) PMID:34321999
- Maged1: (TS27, RNA in situ) PMID:12204258; (TS23, immunohistochemistry) PMID:12204258; 2 more
- Magee1: (TS22, RNA in situ) PMID:34321999
- Mageh1: (TS24, RNA in situ) PMID:20436479; (TS20, RNA in situ) PMID:20436479; 1 more
- Magel2: (TS20, RNA in situ) PMID:20436479; (TS22, RNA in situ) PMID:20436479; 1 more
- Magi2: (TS22, RNA in situ) PMID:34321999
- Maml1: (TS22, RNA in situ) PMID:34321999
- Maml3: (TS22, RNA in situ) PMID:34321999
- Mamld1: (TS22, RNA in situ) PMID:34321999
- Maoa: (TS22, RNA in situ) PMID:19521500
- Map1a: (TS26, immunohistochemistry) PMID:20667915
- Map1b: (TS24, immunohistochemistry) PMID:10064880
- Map2: (TS24, RNA in situ) PMID:38916997; (TS22, RNA in situ) PMID:34321999; 18 more
- Map2k1: (TS22, RNA in situ) PMID:34321999
- Map2k2: (TS22, RNA in situ) PMID:34321999
- Map2k5: (TS22, RNA in situ) PMID:34321999
- Map2k6: (TS22, RNA in situ) PMID:34321999
- Map3k12: (TS22, immunohistochemistry) PMID:12223406; (TS26, immunohistochemistry) PMID:12223406; 3 more
- Map3k5: (TS22, RNA in situ) PMID:20798045
- Map3k7: (TS22, RNA in situ) PMID:34321999
- Map4: (TS22, RNA in situ) PMID:34321999
- Map4k4: (TS20, RNA in situ) PMID:11967148
- Map6: (TS22, RNA in situ) PMID:34321999
- Mapk1: (TS24, immunohistochemistry) PMID:12223406; (TS22, RNA in situ) PMID:34321999
- Mapk10: (TS22, RNA in situ) PMID:21862448; (TS22, RNA in situ) PMID:34321999
- Mapk11: (TS22, RNA in situ) PMID:34321999
- Mapk14: (TS22, RNA in situ) PMID:34321999
- Mapk3: (TS24, immunohistochemistry) PMID:12223406; (TS22, RNA in situ) PMID:34321999
- Mapk6: (TS22, RNA in situ) PMID:34321999
- Mapk7 (mitogen-activated protein kinase 7): (TS22, RNA in situ) PMID:34321999
- Mapk8: (TS24, western) PMID:12223406; (TS22, RNA in situ) PMID:34321999
- Mapk8ip1: (TS22, RNA in situ) PMID:34321999
- Mapk8ip2: (TS22, RNA in situ) PMID:34321999
- Mapk9 (mitogen-activated protein kinase 9): (TS24, western) PMID:12223406; (TS22, RNA in situ) PMID:34321999
- Mapre2: (TS22, immunohistochemistry) PMID:41725360
- Mapt: (TS22, RNA in situ) PMID:34321999; (TS24, immunohistochemistry) PMID:17988629
- Marchf2: (TS22, RNA in situ) PMID:34321999
- Marchf9: (TS22, RNA in situ) PMID:34321999
- Marcks (myristoylated alanine rich protein kinase C substrate): (TS25, immunohistochemistry) PMID:12888215
- Marcksl1: (TS22, RNA in situ) PMID:34321999
- Mark2: (TS22, RNA in situ) PMID:18509032; (TS24, immunohistochemistry) PMID:18509032
- Masp1: (TS24, immunohistochemistry) PMID:28462915
- Masp2: (TS24, immunohistochemistry) PMID:28462915
- Mast2: (TS22, RNA in situ) PMID:34321999
- Matr3: (TS22, RNA in situ) PMID:34321999
- Mau2: (TS22, RNA in situ) PMID:34321999
- Mbd1: (TS22, RNA in situ) PMID:30186101; (TS22, RNA in situ) PMID:34321999
- Mbd6: (TS22, RNA in situ) PMID:30186101; (TS22, RNA in situ) PMID:34321999
- Mblac2: (TS22, RNA in situ) PMID:34321999
- Mbnl2: (TS22, RNA in situ) PMID:34321999
- Mboat2: (TS22, RNA in situ) PMID:34321999
- Mbp (myelin basic protein): (TS23, immunohistochemistry) PMID:9736652
- Mbtd1: (TS22, RNA in situ) PMID:30186101; (TS22, RNA in situ) PMID:34321999
- Mc4r: (TS22, RNA in situ) PMID:34321999
- Mcf2l: (TS22, RNA in situ) PMID:12799088; (TS22, RNA in situ) PMID:34321999
- Mcts1 (malignant T cell amplified sequence 1): (TS22, RNA in situ) PMID:34321999
- Mdga1: (TS25, RNA in situ) PMID:21104742; (TS26, RNA in situ) PMID:21104742; 1 more
- Mdga2: (TS22, RNA in situ) PMID:34321999
- Mdk: (TS21, RNA in situ) PMID:9572580
- Me2 (malic enzyme 2, NAD(+)-dependent, mitochondrial): (TS22, RNA in situ) PMID:19521500
- Meak7: (TS22, RNA in situ) PMID:34321999
- Med1: (TS26, RNA in situ) PMID:12270043; (TS25, RNA in situ) PMID:12270043; 1 more
- Med13: (TS24, RNA in situ) PMID:41663567; (TS20, RNA in situ) PMID:41663567; 2 more
- Med13l: (TS22, RNA in situ) PMID:34321999
- Med7 (mediator complex subunit 7): (TS22, RNA in situ) PMID:34321999; (TS22, RNA in situ) PMID:19521500
- Mef2c: (TS23, immunohistochemistry) PMID:9188042; (TS23, RNA in situ) PMID:9188042; 8 more
- Meg3: (TS22, RNA in situ) PMID:16356785; (TS22, RNA in situ) PMID:34321999; 2 more
- Megf9 (multiple EGF-like-domains 9): (TS22, RNA in situ) PMID:34321999
- Meis2: (TS22, RNA in situ) PMID:34321999
- Melk: (TS22, RNA in situ) PMID:34321999
- Metap1d: (TS22, RNA in situ) PMID:34321999
- Metap2: (TS22, RNA in situ) PMID:34321999
- Mettl26: (TS22, RNA in situ) PMID:34321999
- Mettl8: (TS22, RNA in situ) PMID:34321999
- Mex3d: (TS22, RNA in situ) PMID:34321999
- Mfge8 (milk fat globule EGF and factor V/VIII domain containing): (TS22, RNA in situ) PMID:21873192
- Mfng: (TS20, RNA in situ) PMID:20436479; (TS24, RNA in situ) PMID:20436479; 1 more
- Mfsd6: (TS22, RNA in situ) PMID:34321999
- Mga: (TS22, RNA in situ) PMID:34321999; (TS22, RNA in situ) PMID:19521500
- Mgat2: (TS22, RNA in situ) PMID:34321999
- Mgat4b: (TS22, RNA in situ) PMID:34321999
- Mgat5b: (TS23, RNA in situ) PMID:22715095
- Mgll: (TS22, RNA in situ) PMID:21345367; (TS22, RNA in situ) PMID:34321999
- Mgst3: (TS22, RNA in situ) PMID:34321999
- Miat: (TS22, RNA in situ) PMID:30186101; (TS22, RNA in situ) PMID:34321999
- Mical2: (TS22, RNA in situ) PMID:34321999
- Mical3 (microtubule associated monooxygenase, calponin and LIM domain containing 3): (TS22, RNA in situ) PMID:34321999
- Mid1: (TS26, RNA in situ) PMID:24194544
- Midn: (TS22, RNA in situ) PMID:34321999
- Mien1: (TS22, RNA in situ) PMID:34321999
- Mif: (TS22, RNA in situ) PMID:34321999
- Mims2: (TS22, RT-PCR) PMID:21873192; (TS24, RNA in situ) PMID:18055048; 1 more
- Minar2: (TS22, RNA in situ) PMID:34321999
- Mir124-2hg: (TS24, RNA in situ) PMID:20436479; (TS22, RNA in situ) PMID:20436479; 1 more
- Mir124a-1: (TS27, RNA in situ) PMID:24314167; (TS23, RNA in situ) PMID:24314167; 5 more
- Mir124a-1hg: (TS22, RNA in situ) PMID:30186101; (TS22, RNA in situ) PMID:34321999
- Mir124a-2: (TS23, RNA in situ) PMID:24314167; (TS24, RNA in situ) PMID:19883498; 5 more
- Mir124a-3: (TS22, RNA in situ) PMID:30578296; (TS22, RNA in situ) PMID:19883498; 5 more
- Mir153: (TS22, RNA in situ) PMID:26212661
- Mir15b: (TS22, RNA in situ) PMID:25344561
- Mir17: (TS27, RNA in situ) PMID:24314167; (TS23, RNA in situ) PMID:24314167; 1 more
- Mir210: (TS23, RNA in situ) PMID:27411104
- Mir223: (TS24, RNA in situ) PMID:23946414
- Mir3099: (TS25, RNA in situ) PMID:21466694; (TS23, RNA in situ) PMID:21466694; 1 more
- Mir344b: (TS21, RNA in situ) PMID:27034842; (TS25, RNA in situ) PMID:27034842; 1 more
- Mir344c: (TS21, RNA in situ) PMID:27034842; (TS25, RNA in situ) PMID:27034842; 1 more
- Mir495: (TS26, RNA in situ) PMID:39664574; (TS24, RNA in situ) PMID:39664574
- Mir543 (microRNA 543): (TS21, RNA in situ) PMID:24614228; (TS23, RNA in situ) PMID:24614228; 1 more
- Mir7-1: (TS27, RNA in situ) PMID:24813889
- Mir9-1: (TS22, RNA in situ) PMID:28790189
- Mir9-2 (microRNA 9-2): (TS22, RNA in situ) PMID:28790189
- Mir9-2hg: (TS20, RNA in situ) PMID:20436479; (TS24, RNA in situ) PMID:25209608; 2 more
- Mir9-3: (TS22, RNA in situ) PMID:28790189
- Mirlet7d: (TS21, RNA in situ) PMID:31653921
- Mki67: (TS24, immunohistochemistry) PMID:38238293
- Mlf2: (TS22, RNA in situ) PMID:19521500
- Mllt1: (TS26, RNA in situ) PMID:19000783; (TS24, RNA in situ) PMID:19000783
- Mllt11: (TS22, RNA in situ) PMID:34321999; (TS24, RNA in situ) PMID:24839873; 3 more
- Mllt3: (TS21, RNA in situ) PMID:19000783; (TS22, RNA in situ) PMID:30186101; 5 more
- Mllt6: (TS22, RNA in situ) PMID:34321999
- Mmd: (TS22, RNA in situ) PMID:34321999
- Mmd2: (TS22, RNA in situ) PMID:34321999
- Mmp16: (TS22, RNA in situ) PMID:34321999
- Mmp17: (TS24, RNA in situ) PMID:15142957; (TS22, RNA in situ) PMID:34321999
- Mmp24: (TS22, RNA in situ) PMID:34321999
- Mmp9: (TS23, RNA in situ) PMID:7493406
- Mocs2 (molybdenum cofactor synthesis 2): (TS22, RNA in situ) PMID:19521500
- Morn4: (TS22, RNA in situ) PMID:34321999
- Mospd3: (TS22, RNA in situ) PMID:34321999
- Mpdz (multiple PDZ domain crumbs cell polarity complex component): (TS22, RNA in situ) PMID:34321999
- Mpl: (TS27, immunohistochemistry) PMID:20667107; (TS26, immunohistochemistry) PMID:20667107
- Mpp3: (TS22, RNA in situ) PMID:34321999
- Mpped1: (TS22, RNA in situ) PMID:34321999
- Mrgpre: (TS22, RNA in situ) PMID:34321999
- Mrpl15: (TS22, RNA in situ) PMID:19521500
- Mrpl24: (TS22, RNA in situ) PMID:34321999
- Mrpl51: (TS22, RNA in situ) PMID:34321999
- Mrpl54: (TS24, RNA in situ) PMID:18055048; (TS26, RNA in situ) PMID:18055048
- Mrps2: (TS22, RNA in situ) PMID:19521500
- Mrps25: (TS22, RNA in situ) PMID:34321999
- Msi2: (TS22, RNA in situ) PMID:34321999
- Msmo1: (TS22, RNA in situ) PMID:34321999
- Msx1: (TS20, RNA in situ) PMID:20436479; (TS24, RNA in situ) PMID:20436479; 1 more
- Msx2: (TS24, RNA in situ) PMID:20436479; (TS20, RNA in situ) PMID:20436479; 1 more
- Msx3: (TS22, RNA in situ) PMID:20798045
- mt-Co3 (cytochrome c oxidase III, mitochondrial): (TS24, RNA in situ) PMID:15226823
- Mt2: (TS22, RNA in situ) PMID:20798045; (TS22, RNA in situ) PMID:34321999
- Mta1: (TS22, RNA in situ) PMID:34321999; (TS22, RNA in situ) PMID:30186101
- Mta2: (TS22, RNA in situ) PMID:30186101; (TS22, RNA in situ) PMID:34321999
- Mta3: (TS22, RNA in situ) PMID:30186101; (TS22, RNA in situ) PMID:34321999
- Mtch2 (mitochondrial carrier 2): (TS22, RNA in situ) PMID:19521500
- Mtcl1: (TS22, RNA in situ) PMID:34321999
- Mtcl3: (TS22, RNA in situ) PMID:34321999
- Mtf2: (TS22, RNA in situ) PMID:30186101; (TS22, RNA in situ) PMID:34321999
- Mtmr4: (TS22, RNA in situ) PMID:34321999
- Mtmr6: (TS22, RNA in situ) PMID:34321999
- Mtmr7: (TS22, RNA in situ) PMID:34321999
- Mtrr: (TS22, RNA in situ) PMID:19521500
- Mtss1: (TS22, RNA in situ) PMID:34321999
- Mturn: (TS22, RNA in situ) PMID:34321999
- Mvb12a: (TS22, RNA in situ) PMID:34321999
- Mvb12b: (TS22, RNA in situ) PMID:34321999
- Mxd4: (TS22, RNA in situ) PMID:34321999
- Myc: (TS22, RNA in situ) PMID:34321999
- Mycbp2: (TS22, RNA in situ) PMID:34321999
- Mycn: (TS22, RNA in situ) PMID:34321999
- Myh10: (TS22, RNA in situ) PMID:34321999
- Myo1c: (TS22, RNA in situ) PMID:34321999
- Myo5a (myosin VA): (TS22, RNA in situ) PMID:34321999
- Myt1: (TS21, RNA in situ) PMID:24214099; (TS22, RT-PCR) PMID:21873192; 2 more
- Myt1l: (TS25, RNA in situ) PMID:9130664; (TS23, RNA in situ) PMID:9130664; 2 more
- Mzt1: (TS22, RNA in situ) PMID:34321999
- Naa50 (N(alpha)-acetyltransferase 50, NatE catalytic subunit): (TS22, RNA in situ) PMID:34321999
- Nacad: (TS22, RNA in situ) PMID:34321999
- Nanos1: (TS25, immunohistochemistry) PMID:26609159
- Nanos3: (TS22, RNA in situ) PMID:34321999
- Nap1l1 (nucleosome assembly protein 1-like 1): (TS24, RNA in situ) PMID:20436479; (TS20, RNA in situ) PMID:20436479; 1 more
- Nap1l2: (TS22, RNA in situ) PMID:34321999
- Nap1l5: (TS24, RNA in situ) PMID:20436479; (TS20, RNA in situ) PMID:20436479; 2 more
- Narf: (TS22, RNA in situ) PMID:34321999
- Nav1: (TS22, RNA in situ) PMID:34321999
- Nav2 (neuron navigator 2): (TS25, RNA in situ) PMID:32081718; (TS27, RNA in situ) PMID:32081718; 1 more
- Nbas: (TS21, immunohistochemistry) PMID:29929043
- Ncam1 (neural cell adhesion molecule 1): (TS22, RNA in situ) PMID:34321999
- Ncam2: (TS22, RNA in situ) PMID:34321999
- Ncan: (TS24, RNA in situ) PMID:20436479; (TS24, RNA in situ) PMID:21353194; 5 more
- Ncaph2: (TS22, RNA in situ) PMID:34321999
- Ncdn: (TS22, RNA in situ) PMID:19521500; (TS22, RNA in situ) PMID:34321999
- Nck2 (non-catalytic region of tyrosine kinase adaptor protein 2): (TS22, RNA in situ) PMID:34321999
- Nckap1: (TS22, RNA in situ) PMID:19521500
- Ncoa1: (TS20, RNA in situ) PMID:20436479; (TS22, RNA in situ) PMID:20436479; 1 more
- Ncoa6: (TS22, RNA in situ) PMID:30186101; (TS22, RNA in situ) PMID:34321999
- Ncor1: (TS22, RNA in situ) PMID:11030619
- Ncor2: (TS22, RNA in situ) PMID:11030619
- Nde1: (TS23, RNA in situ) PMID:11163258; (TS24, immunohistochemistry) PMID:11163258
- Ndfip1: (TS22, RNA in situ) PMID:34321999; (TS27, immunohistochemistry) PMID:23897647
- Ndn: (TS22, RNA in situ) PMID:19521500; (TS22, RNA in situ) PMID:34321999; 3 more
- Ndrg1: (TS26, RNA in situ) PMID:18055048; (TS22, RNA in situ) PMID:10581191; 2 more
- Ndrg2: (TS25, immunohistochemistry) PMID:16520977; (TS23, immunohistochemistry) PMID:16520977; 5 more
- Ndrg3: (TS22, RNA in situ) PMID:10581191
- Ndst1: (TS24, RNA in situ) PMID:15944372
- Ndst2: (TS24, RNA in situ) PMID:15944372
- Ndst3 (N-deacetylase/N-sulfotransferase (heparan glucosaminyl) 3): (TS24, RNA in situ) PMID:15944372
- Ndufa12: (TS22, RNA in situ) PMID:34321999
- Ndufv1: (TS22, RNA in situ) PMID:34321999
- Necab1: (TS22, RNA in situ) PMID:34321999
- Necab3: (TS22, RNA in situ) PMID:34321999
- Nectin3: (TS24, RNA in situ) PMID:20436479; (TS20, RNA in situ) PMID:20436479; 1 more
- Nedd4 (neural precursor cell expressed, developmentally down-regulated 4): (TS22, RNA in situ) PMID:19521500; (TS22, RT-PCR) PMID:21873192
- Nedd4l: (TS22, RNA in situ) PMID:34321999; (TS27, immunohistochemistry) PMID:23897647
- Nefl: (TS24, RNA in situ) PMID:20436479; (TS22, RNA in situ) PMID:34321999; 2 more
- Nefm: (TS22, RNA in situ) PMID:34321999
- Negr1: (TS27, RNA in situ) PMID:34599206
- Nell2: (TS22, RNA in situ) PMID:34321999; (TS22, RNA in situ) PMID:19521500
- Nenf: (TS21, RNA in situ) PMID:16547973
- Neo1: (TS24, immunohistochemistry) PMID:23457482; (TS22, RNA in situ) PMID:34321999; 2 more
- Nes: (TS22, immunohistochemistry) PMID:16154207; (TS22, immunohistochemistry) PMID:11714688; 8 more
- Neto1: (TS26, RNA in situ) PMID:15464227; (TS23, RNA in situ) PMID:15464227
- Neto2: (TS24, RNA in situ) PMID:15582152; (TS26, RNA in situ) PMID:15464227; 2 more
- Neurl3: (TS22, RNA in situ) PMID:34321999
- Neurod1: (TS22, RNA in situ) PMID:34321999
- Neurod2: (TS22, RNA in situ) PMID:34321999; (TS22, RNA in situ) PMID:8607837; 2 more
- Neurod6: (TS21, RNA in situ) PMID:30201687; (TS21, RNA in situ) PMID:15229646; 8 more
- Neurog1: (TS22, RNA in situ) PMID:20436479; (TS24, RNA in situ) PMID:20436479; 1 more
- Neurog2 (neurogenin 2): (TS23, RNA in situ) PMID:19618476
- Nexmif: (TS25, RNA in situ) PMID:22531377; (TS22, RNA in situ) PMID:22531377; 6 more
- Nf1 (neurofibromin 1): (TS23, immunohistochemistry) PMID:8314000
- Nf2: (TS24, RNA in situ) PMID:8930405; (TS24, immunohistochemistry) PMID:8930405; 1 more
- Nfasc: (TS22, RNA in situ) PMID:34321999
- Nfatc2: (TS22, RNA in situ) PMID:34321999
- Nfe2l3: (TS24, RNA in situ) PMID:15142957
- Nfia: (TS24, immunohistochemistry) PMID:23946414; (TS22, RNA in situ) PMID:34321999
- Nfib: (TS22, RNA in situ) PMID:34321999
- Nfil3: (TS22, RNA in situ) PMID:34321999
- Nfix: (TS22, RNA in situ) PMID:34321999
- Nfya: (TS22, RNA in situ) PMID:19521500
- Ngfr: (TS26, RNA in situ) PMID:22923088; (TS22, RNA in situ) PMID:34321999; 1 more
- Nhlh2: (TS22, RNA in situ) PMID:20436479; (TS20, RNA in situ) PMID:20436479; 1 more
- Nicn1 (nicolin 1): (TS22, RNA in situ) PMID:34321999
- Nin: (TS24, immunohistochemistry) PMID:25741725; (TS22, RNA in situ) PMID:34321999
- Nipa1: (TS22, RNA in situ) PMID:20029941; (TS26, RNA in situ) PMID:20029941; 1 more
- Nipsnap3b: (TS22, RNA in situ) PMID:34321999; (TS22, RNA in situ) PMID:19521500
- Nkd1: (TS22, RNA in situ) PMID:34321999
- Nkiras2 (NFKB inhibitor interacting Ras-like protein 2): (TS22, RNA in situ) PMID:19521500
- Nkx2-1: (TS24, RNA in situ) PMID:20436479; (TS20, RNA in situ) PMID:20436479; 1 more
- Nkx2-2: (TS20, RNA in situ) PMID:20436479; (TS24, RNA in situ) PMID:20436479; 1 more
- Nkx2-4: (TS22, RNA in situ) PMID:20798045
- Nkx6-1: (TS24, RNA in situ) PMID:20436479; (TS22, RNA in situ) PMID:20436479; 1 more
- Nkx6-2: (TS20, RNA in situ) PMID:20436479; (TS24, RNA in situ) PMID:20436479; 1 more
- Nlgn1: (TS23, RNA in situ) PMID:15328020
- Nlgn3: (TS22, RNA in situ) PMID:34321999
- Nlrx1: (TS22, RNA in situ) PMID:34321999
- Nme1: (TS23, RNA in situ) PMID:16082520; (TS22, RNA in situ) PMID:17033939; 2 more
- Nme2: (TS23, RNA in situ) PMID:16082520; (TS26, RNA in situ) PMID:16082520
- Nme3: (TS23, RNA in situ) PMID:16082520; (TS26, RNA in situ) PMID:16082520
- Nme4: (TS26, RNA in situ) PMID:16082520; (TS23, RNA in situ) PMID:16082520
- Nmnat2: (TS22, RNA in situ) PMID:34321999
- Nnat: (TS22, RNA in situ) PMID:34321999
- Nol3: (TS24, RNA in situ) PMID:20436479; (TS20, RNA in situ) PMID:20436479; 1 more
- Nol4: (TS22, RNA in situ) PMID:34321999
- Nol6: (TS22, RNA in situ) PMID:34321999
- Nolc1 (nucleolar and coiled-body phosphoprotein 1): (TS22, RNA in situ) PMID:34321999; (TS22, RNA in situ) PMID:19521500
- Nono: (TS22, RNA in situ) PMID:34321999
- Nos1: (TS21, RNA in situ) PMID:24155296; (TS20, RNA in situ) PMID:20436479; 8 more
- Notch1: (TS22, RNA in situ) PMID:19383720; (TS20, immunohistochemistry) PMID:9169836
- Nova1: (TS20, RNA in situ) PMID:20436479; (TS24, RNA in situ) PMID:20436479; 1 more
- Nova2: (TS22, RNA in situ) PMID:34321999
- Npas1: (TS26, immunohistochemistry) PMID:15635607; (TS24, immunohistochemistry) PMID:15635607
- Npdc1: (TS22, RNA in situ) PMID:34321999
- Npepl1: (TS22, RNA in situ) PMID:34321999
- Npm1: (TS22, RNA in situ) PMID:34321999
- Npr2: (TS22, RNA in situ) PMID:34321999
- Npy: (TS24, RNA in situ) PMID:15142957; (TS26, RNA in situ) PMID:15142957
- Npy1r: (TS22, RNA in situ) PMID:34321999
- Nr1d1: (TS22, RNA in situ) PMID:20436479; (TS20, RNA in situ) PMID:20436479; 3 more
- Nr2c2: (TS22, RNA in situ) PMID:34321999
- Nr2f1 (nuclear receptor subfamily 2, group F, member 1): (TS21, RNA in situ) PMID:21060110; (TS22, RNA in situ) PMID:21060110; 1 more
- Nr4a1: (TS22, RNA in situ) PMID:34321999
- Nr4a2 (nuclear receptor subfamily 4, group A, member 2): (TS22, RNA in situ) PMID:34321999
- Nr4a3: (TS22, RNA in situ) PMID:21862448; (TS22, RNA in situ) PMID:34321999; 1 more
- Nrcam: (TS22, RNA in situ) PMID:34321999; (TS25, RNA in situ) PMID:30766872
- Nrep: (TS22, RT-PCR) PMID:21873192; (TS22, RNA in situ) PMID:34321999
- Nrg1: (TS24, RNA in situ) PMID:20436479; (TS20, RNA in situ) PMID:20436479; 1 more
- Nrg3: (TS24, RNA in situ) PMID:9275162
- Nrgn: (TS27, RNA in situ) PMID:20693275
- Nrgnos: (TS23, RNA in situ) PMID:20693275; (TS27, RNA in situ) PMID:20693275; 2 more
- Nrip1: (TS22, RNA in situ) PMID:34321999
- Nrip2: (TS20, RNA in situ) PMID:20436479; (TS24, RNA in situ) PMID:20436479; 1 more
- Nrip3: (TS22, RNA in situ) PMID:34321999
- Nrk: (TS22, RNA in situ) PMID:34321999
- Nrp1: (TS22, immunohistochemistry) PMID:36963389; (TS26, immunohistochemistry) PMID:22683681
- Nrp2: (TS22, immunohistochemistry) PMID:36963389
- Nrsn1: (TS22, RNA in situ) PMID:34321999
- Nrxn1 (neurexin I): (TS22, RNA in situ) PMID:34321999; (TS23, RNA in situ) PMID:7722633
- Nrxn2: (TS23, RNA in situ) PMID:7722633
- Nrxn3: (TS23, RNA in situ) PMID:7722633
- Nsdhl: (TS27, immunohistochemistry) PMID:19631568; (TS20, immunohistochemistry) PMID:21129721
- Nsg1: (TS22, RNA in situ) PMID:34321999
- Nsg2: (TS22, RT-PCR) PMID:21873192; (TS22, RNA in situ) PMID:34321999
- Nsmce1: (TS22, RNA in situ) PMID:34321999
- Nsmce3: (TS22, RNA in situ) PMID:34321999
- Nsmf: (TS22, RNA in situ) PMID:34321999
- Nt5c3: (TS22, RNA in situ) PMID:34321999
- Ntf3: (TS22, RNA in situ) PMID:34321999
- Ntm: (TS24, RNA in situ) PMID:34599206; (TS27, RNA in situ) PMID:34599206; 1 more
- Ntn1: (TS23, immunohistochemistry) PMID:39000184
- Ntn3: (TS22, RNA in situ) PMID:34321999
- Ntng2: (TS22, immunohistochemistry) PMID:11804778; (TS20, RNA in situ) PMID:20436479; 2 more
- Ntrk1: (TS22, RNA in situ) PMID:20436479; (TS24, RNA in situ) PMID:20436479; 1 more
- Ntrk2: (TS22, RNA in situ) PMID:19521500; (TS25, RNA in situ) PMID:8223273

Identifier: EMAPA:32711
Parent terms: part of cerebral cortex
